microRNA set: UACAUAC
Species: Mus musculus
Database: miEAA, miRBase Seed family mature

microRNAs (3):
mmu-miR-466c-3p, mmu-miR-466p-3p, mmu-miR-466b-3p
